Organism: Danio rerio
Source: ZFIN single-gene phenotypes, by affected structure or process
Aspect: biological process

Genes whose perturbation gives this phenotype (2):
- kita (KIT proto-oncogene, receptor tyrosine kinase a): (increased occurrence) kita<w34b/w34b> ZDB-PUB-130708-44
- vps11 (VPS11 core subunit of CORVET and HOPS complexes): (increased occurrence) vps11<w66/w66> ZDB-PUB-130708-44

Phenotype: melanocyte apoptotic process
Any apoptotic process in a melanocyte, the main structural component of the epidermis.
Identifier: GO:1902362
Parent terms: is a apoptotic process
